Organism: Homo sapiens
Source: Harmonizome dataset HMDB Metabolites of Enzymes
Set type: metabolite
Association: protein-metabolite associations by manual literature curation
Measurement: association by literature curation

Genes (34):
- PNLIP (pancreatic lipase)
- CES1 (carboxylesterase 1)
- CEL (carboxyl ester lipase)
- LIPA (lipase A, lysosomal acid type)
- DGAT1 (diacylglycerol O-acyltransferase 1)
- APOA4 (apolipoprotein A4)
- CETP (cholesteryl ester transfer protein)
- DGAT2 (diacylglycerol O-acyltransferase 2)
- CD36 (CD36 molecule (CD36 blood group))
- PNLIPRP1 (pancreatic lipase related protein 1)
- SLC27A1 (solute carrier family 27 member 1)
- APOB (apolipoprotein B)
- LIPC (lipase C, hepatic type)
- PNLIPRP2 (pancreatic lipase related protein 2 (gene/pseudogene))
- CPT1A (carnitine palmitoyltransferase 1A)
- MGLL (monoglyceride lipase)
- PNPLA3 (patatin like domain 3, 1-acylglycerol-3-phosphate O-acyltransferase)
- LIPF (lipase F, gastric type)
- PNPLA4 (patatin like domain 4, phospholipase and triacylglycerol lipase)
- P4HB (prolyl 4-hydroxylase subunit beta)
- LPL (lipoprotein lipase)
- PLB1 (phospholipase B1)
- APOC3 (apolipoprotein C3)
- MOGAT1 (monoacylglycerol O-acyltransferase 1)
- MTTP (microsomal triglyceride transfer protein)
- LIPE (lipase E, hormone sensitive type)
- APOA1 (apolipoprotein A1)
- LIPG (lipase G, endothelial type)
- APOA5 (apolipoprotein A5)
- MOGAT2 (monoacylglycerol O-acyltransferase 2)
- CPT2 (carnitine palmitoyltransferase 2)
- MOGAT3 (monoacylglycerol O-acyltransferase 3)
- CPT1B (carnitine palmitoyltransferase 1B)
- APOE (apolipoprotein E)

Gene set: TG(18:3(6Z,9Z,12Z)/20:3(5Z,8Z,11Z)/20:4(8Z,11Z,14Z,17Z))
Link: http://www.hmdb.ca/metabolites/HMDB53022
